Compound: WAY-334725
Species: Homo sapiens
Database: Probes & Drugs

Targets (5):
- TSHR (thyroid stimulating hormone receptor): biochemical pActivity 4.9
- RAB9A (RAB9A, member RAS oncogene family): biochemical pActivity 5.35
- KMT2A (lysine methyltransferase 2A): biochemical pActivity 4.85
- MEN1 (menin 1): biochemical pActivity 4.85
- ALDH1A1 (aldehyde dehydrogenase 1 family member A1): biochemical pActivity 4.85
